Organism: Aspergillus nidulans FGSC A4
Source: Gene Ontology annotations
Aspect: biological process
Evidence codes: IMP mutant phenotype

Genes annotated directly (1):
- ANIA_04361 (protein metR): acts upstream of or within, IMP PMID:12890030

GO term: sulfur utilization
A series of processes that forms an integrated mechanism by which a cell or an organism detects the depletion of primary sulfur sources and then activates genes to scavenge the last traces of the primary sulfur source and to transport and metabolize alternate sulfur sources. The utilization process begins when the cell or organism detects sulfur levels, includes the activation of genes whose products detect, transport or metabolize sulfur-containing compounds, and ends when the sulfur is incorporated into the cell or organism's metabolism.
Identifier: GO:0006791
Synonyms: sulphur utilization
Parent terms: is a response to nutrient levels
